Organism: Macaca mulatta
Source: Gene Ontology annotations
Aspect: cellular component
Evidence codes: IEA electronic annotation

Genes annotated directly (3):
- IDH3A: part of, IEA
- IDH3B: part of, IEA
- IDH3G: part of, IEA

GO term: isocitrate dehydrogenase complex (NAD+)
Complex that possesses isocitrate dehydrogenase (NAD+) activity.
Identifier: GO:0045242
Parent terms: is a tricarboxylic acid cycle heteromeric enzyme complex; is a oxidoreductase complex
